Gene set: 17428335-tableS5a
Species: Homo sapiens
Database: Harmonizome dataset GeneSigDB Published Gene Signatures
Study: PMID:17428335
Link: http://genesigdb.org/genesigdb/signaturedetail.jsp?signatureId=17428335-tableS5a
Set type: PubMedID
Association: gene-PubMedID associations by PubMedID of publication reporting gene signature
Measurement: association by data aggregation

Genes (119):
AARS1 ACSL3 AFP ARHGEF6 ART4 AURKA BIRC5 BRCA2 BTD BTG2 C4A CALU CD3D CDH1 CDH15 CDH3 CHM CMPK2 COL4A5 COL4A6 CSE1L CYP4B1 CZIB DCAF13 DHRS4
EPS15 ERBB2 ESR1 FADD FRY GALK1 GLDC GLUL GMFB GNAL GNAS GREM1 GSTM2 GTPBP4 GYPA H1-0 H2AZ1 HLF HPN HRH1 HSPE1 HSPH1 IGF2 IL6ST INSR
ITGA9 ITGB1BP1 ITPR1 KCNG1 KIFAP3 KPNA2 KRT7 LAD1 LRP2 LTBR LTF MAD2L1 MEST MICU2 MKNK1 MMP11 MMP15 MMP3 MSMO1 MTFR1 MUC2 MYB MYBL2 NAT1 NDP
NFIA NFIC NFIX NRG1 OXTR PAICS PATJ PCSK2 PDCD4 PIK3CA PITX2 PLAG1 PPP2R5A PSMA5 PSMD12 PTHLH PTP4A1 PTPN7 RAB22A RAE1 RBM6 REG1A RGS16 RPL10 RPL18
RPS24 S100A2 S100A8 SKAP1 SLC2A1 SNCA ST6GALNAC2 SUMO2 TAL1 TBC1D20 TFAP2C TGFB2 TIMP2 UBE2C WASF2 YWHAQ ZIC2 ZMYM6 ZNF217
